Organism: Mus musculus
Source: Enrichr library MGI Mammalian Phenotype Level 4 2024
Set type: genes associated with a phenotype
Resource: http://www.informatics.jax.org/

Genes (48):
Akr1a1 Lmna Notch2 Fzd9 Nppc Fbn1 Fgfr3 Wrn Prkar1a Twsg1 Abcb4 Ncoa1 Pitx1 Lif Lifr Id1 Atp6v1h Usp1 Pls3 Lrp5 Ctsk Ppard Col1a1 Pax8 Col1a2 Bmp2
Tshr Col2a1 Mgp Nabp2 Mmp2 Naca Ccn3 Notch3 Slc39a14 Ifitm5 Fig4 Inpp4b Ano5 Cldn12 Slc10a7 Cebpb Fblim1 Runx2 Runx3 Gas5 Ifngr1 Prdm5

Gene set: Decreased Bone Volume MP:0010876
